Organism: Mus musculus
Source: MSigDB 2026.2.Mm, Mammalian Phenotype Ontology

Members (31):
Aire, Akna, Camp, Card9, Ccr1, Ccr4, Ccr5, Cebpb, Cers3, Clec4e, Clec4n, Clec7a, Csf2, Cxcr2, Defb3, Fibcd1, Fut2, Git2, Gpr34, Il22, Il34, Il6, Jdp2, Lyst, Mpo,
Ncf2, Plau, Psme3, Ptx3, S100a9, Tnf

Gene list: MP_ABNORMAL_SUSCEPTIBILITY_TO_FUNGAL_INFECTION
a change in the likelihood that an organism will develop ill effects from a fungal infection or from components of or toxins produced by a fungi
Exact source: MP:0020183
